# 3-oxoacyl-[acyl-carrier-protein] synthase activity

Organism: Homo sapiens
Source: Gene Ontology annotations
Aspect: molecular function
Evidence codes: EXP inferred from experiment; IBA biological aspect of ancestor; IDA direct assay; IEA electronic annotation

Catalysis of the reaction: acyl-[acyl-carrier protein] + malonyl-[acyl-carrier protein] = 3-oxoacyl-[acyl-carrier protein] + CO2 + [acyl-carrier protein].

Genes annotated directly (2):
- OXSM (3-oxoacyl-ACP synthase, mitochondrial): enables, IDA PMID:15668256; IEA; IBA
- FASN (fatty acid synthase): enables, EXP PMID:26851298; IEA

Identifier: GO:0004315
Synonyms: 3-oxoacyl-[acyl-carrier protein] synthase activity; 3-oxoacyl-ACP synthase activity; ketoacyl-ACP synthase activity
Parent terms: is a acyltransferase activity, transferring groups other than amino-acyl groups
